Relations of Homo sapiens HSPD1 in curated interaction databases, through Pathway Commons (part 1 of 2)

HSPD1 interacts with A2M (IntAct) [PMID 17174955]; AAR2 (BioGRID) [PMID 28515276]; AARS2 (IntAct/BioGRID) [PMID 29568061, 34079125]; AASS (IntAct/BioGRID) [PMID 29568061]; ABHD10 (IntAct/BioGRID) [PMID 29568061, 33961781]; ABHD16B (BioGRID) [PMID 33961781]; ABHD18 (IntAct/BioGRID) [PMID 28514442, 33961781]; ABL1 (BioGRID) [PMID 16723087]; ABTB2 (BioGRID) [PMID 33961781]; ACAA2 (IntAct/BioGRID) [PMID 29568061]; ACACA (BioGRID) [PMID 35831314]; ACAD8 (BioGRID) [PMID 33961781]; ACAD9 (IntAct/DIP/BioGRID) [PMID 21525932, 29568061, 32877691]; ACADM (IntAct/BioGRID) [PMID 29568061]; ACADSB (IntAct/BioGRID) [PMID 29568061]; ACADVL (IntAct/BioGRID/HPRD) [PMID 16212417, 29568061]; ACAT1 (IntAct/BioGRID) [PMID 29568061]; ACO2 (BioGRID) [PMID 27684187]; ACOT1 (IntAct/BioGRID) [PMID 29568061]; ACOT2 (IntAct/BioGRID) [PMID 29568061]; ACOT9 (IntAct/BioGRID) [PMID 29568061]; ACSF2 (IntAct/BioGRID) [PMID 28514442]; ACSF3 (IntAct/BioGRID) [PMID 28514442, 29568061, 33961781]; ACSM5 (BioGRID) [PMID 33961781]; ACSS1 (IntAct/BioGRID) [PMID 28514442, 33961781].
HSPD1 interacts with ACTB (IntAct/HPRD) [PMID 15047060, 16212417, 17174955]; ACTC1 (BioGRID) [PMID 30890647]; ACTG1 (HPRD) [PMID 16212417]; ACTG2 (HPRD) [PMID 16212417]; ACTN4 (HPRD) [PMID 16212417]; ACTR3 (IntAct) [PMID 32814053]; ADRB2 (BioGRID) [PMID 23798571]; ADSS2 (BioGRID) [PMID 27684187]; AFG3L2 (IntAct/BioGRID) [PMID 29568061]; AGO1 (IntAct) [PMID 17932509]; AGO2 (IntAct) [PMID 17932509]; AGO4 (IntAct/BioGRID) [PMID 30021884]; AGR2 (BioGRID) [PMID 30575818]; AHCY (IntAct) [PMID 28877994]; AHNAK (BioGRID) [PMID 35831314]; AHSA1 (BioGRID) [PMID 26693507]; AIMP2 (BioGRID) [PMID 31792442]; AK3 (IntAct/BioGRID) [PMID 29568061]; AK4 (IntAct/BioGRID) [PMID 29568061]; AKAP8L (BioGRID) [PMID 35271311]; AKAP9 (IntAct/BioGRID) [PMID 30021884]; AKTIP (BioGRID) [PMID 27512140]; ALAS1 (IntAct/BioGRID) [PMID 29568061]; ALB (HPRD) [PMID 16212417]; ALDH18A1 (IntAct/BioGRID) [PMID 29568061].
HSPD1 interacts with ALDH1B1 (IntAct/BioGRID) [PMID 29568061]; ALDH2 (IntAct/BioGRID/HPRD) [PMID 12387818, 18319262, 29568061]; ALDOA (BioGRID) [PMID 22939629]; ALK (IntAct/BioGRID) [PMID 14968112]; ALOXE3 (IntAct/BioGRID) [PMID 28514442]; ALPP (IntAct) [PMID 17174955]; AMACR (BioGRID) [PMID 33961781]; AMBRA1 (BioGRID) [PMID 25499913, 30166453]; AMFR (BioGRID) [PMID 17681147]; ANG (IntAct) [PMID 28777577]; ANKRD55 (BioGRID) [PMID 31620119]; ANLN (BioGRID) [PMID 31586073]; ANP32B (HPRD) [PMID 16212417]; ANXA1 (IntAct) [PMID 15047060]; ANXA2 (IntAct) [PMID 15047060]; ANXA6 (IntAct) [PMID 15047060]; APOD (IntAct) [PMID 17174955]; APP (IntAct/BioGRID) [PMID 17317785, 21832049, 32814053]; AR (BioGRID) [PMID 32814769]; ARAF (BioGRID) [PMID 29777862]; ARHGAP24 (BioGRID) [PMID 36168627]; ARL16 (BioGRID) [PMID 35844135]; ARL8B (IntAct) [PMID 17174955]; ARMC5 (BioGRID) [PMID 35687106]; ARNT (BioGRID) [PMID 27684187].
HSPD1 interacts with ARSA (BioGRID) [PMID 33961781]; ASAH1 (IntAct) [PMID 17174955]; ASB4 (BioGRID) [PMID 24337577]; ASB9 (BioGRID) [PMID 17148442]; ASS1 (BioGRID) [PMID 35271311]; ASTL (BioGRID) [PMID 33961781]; ASXL1 (BioGRID) [PMID 32683582, 36180891]; ASXL2 (BioGRID) [PMID 33995658, 36180891]; ASXL3 (BioGRID) [PMID 36180891]; ATAD3A (IntAct/DIP) [PMID 21525932, 22664726]; ATAD3B (IntAct/BioGRID) [PMID 22664726, 29568061]; ATF1 (BioGRID) [PMID 25192599]; ATF2 (IntAct/BioGRID) [PMID 22304920]; ATG16L1 (BioGRID) [PMID 30196744]; ATP1A1 (BioGRID) [PMID 35681168]; ATP5F1A (IntAct/DIP/BioGRID) [PMID 15047060, 17174955, 21525932, 24983503, 35831314]; ATP5F1B (IntAct/BioGRID) [PMID 17174955, 24983503, 28892042, 29568061, 31536960]; ATP5F1C (IntAct/BioGRID) [PMID 29568061]; ATP5PB (IntAct/BioGRID) [PMID 26186194, 28514442, 29568061, 33961781]; ATP5PD (IntAct/BioGRID) [PMID 29568061]; ATP5PF (IntAct/BioGRID) [PMID 29568061]; ATP5PO (IntAct/BioGRID) [PMID 29568061]; ATP6V0D1 (IntAct) [PMID 17174955]; ATP6V1A (IntAct/BioGRID) [PMID 17174955, 22863883]; ATP6V1B2 (IntAct) [PMID 17174955].
HSPD1 interacts with ATPAF1 (IntAct/BioGRID) [PMID 29568061]; ATPAF2 (IntAct/BioGRID) [PMID 29568061]; ATXN3 (BioGRID) [PMID 30455355]; AUH (BioGRID) [PMID 32877691]; AURKA (BioGRID) [PMID 23443559]; AURKAIP1 (IntAct/BioGRID) [PMID 29568061]; AURKB (BioGRID) [PMID 23443559, 31586073]; AZU1 (IntAct) [PMID 17174955]; B4GALT2 (BioGRID) [PMID 33961781]; B4GALT3 (BioGRID) [PMID 33961781]; BAD (IntAct/BioGRID) [PMID 31980649]; BAK1 (BioGRID/HPRD) [PMID 12070120]; BAP1 (BioGRID) [PMID 35446349]; BAX (BioGRID) [PMID 12070120]; BCAT2 (IntAct/BioGRID) [PMID 28514442, 29568061, 33961781]; BCKDHA (IntAct/BioGRID) [PMID 29568061]; BCKDHB (IntAct/BioGRID) [PMID 29568061]; BCKDK (BioGRID) [PMID 33961781]; BCL2L1 (BioGRID) [PMID 27684187]; BCL2L13 (IntAct) [PMID 22921587]; BCOR (IntAct/BioGRID) [PMID 26496610]; BCR (BioGRID) [PMID 16723087]; BCS1L (IntAct/BioGRID) [PMID 29568061]; BGLT3 (BioGRID) [PMID 32347575]; BICD2 (BioGRID) [PMID 28718761].
HSPD1 interacts with BIRC3 (BioGRID) [PMID 30948266]; BMI1 (IntAct) [PMID 34316702]; BOK (IntAct) [PMID 32814053]; BPHL (IntAct/BioGRID) [PMID 28514442]; BRCA1 (IntAct/BioGRID) [PMID 21988832]; BRD4 (BioGRID) [PMID 31239290]; BRD7 (BioGRID) [PMID 30940648]; BSPRY (IntAct/BioGRID) [PMID 30021884]; BTF3 (BioGRID) [PMID 33644029]; BTRC (BioGRID) [PMID 36199071]; C11orf58 (BioGRID) [PMID 22863883]; C1QBP (IntAct/BioGRID/HPRD) [PMID 16212417, 22904065, 28892042]; C1orf94 (BioGRID) [PMID 33961781]; C6orf15 (BioGRID) [PMID 33961781]; C8orf82 (IntAct/BioGRID) [PMID 29568061]; C9orf163 (BioGRID) [PMID 33961781]; C9orf78 (BioGRID) [PMID 35241646]; CA2 (BioGRID/HPRD) [PMID 9890926]; CACNG6 (IntAct/BioGRID) [PMID 30021884]; CAND1 (IntAct/BioGRID) [PMID 21145461]; CAP1 (BioGRID) [PMID 35831314]; CAPN6 (IntAct) [PMID 17174955]; CAPZB (BioGRID) [PMID 35271311]; CARS2 (IntAct/BioGRID) [PMID 29568061]; CASP3 (BioGRID/HPRD) [PMID 10205158, 10205159].
HSPD1 interacts with CASP6 (HPRD) [PMID 10205159]; CASP9 (HPRD) [PMID 11230124]; CBL (IntAct) [PMID 31585087]; CBX3 (BioGRID) [PMID 35831314]; CCAR2 (BioGRID) [PMID 26344197, 32152128]; CCAT1 (BioGRID) [PMID 34431227]; CCDC158 (IntAct/BioGRID) [PMID 30021884]; CCDC8 (BioGRID) [PMID 24711643]; CCDC90B (BioGRID) [PMID 32877691]; CCND1 (BioGRID) [PMID 21654808]; CCNF (BioGRID) [PMID 33729478, 36114006]; CCT8 (BioGRID) [PMID 35831314]; CD4 (IntAct/BioGRID) [PMID 15047060]; CDC20 (BioGRID) [PMID 23443559]; CDC25C (BioGRID) [PMID 28675297]; CDC5L (IntAct/BioGRID) [PMID 20467437]; CDC73 (BioGRID) [PMID 27462432]; CDCA5 (BioGRID) [PMID 31010829]; CDH1 (IntAct/BioGRID/HPRD) [PMID 16212417]; CDK2 (IntAct/BioGRID) [PMID 21319273, 26496610]; CDK5RAP2 (IntAct) [PMID 35709258]; CDK7 (BioGRID) [PMID 36042349]; CDK9 (BioGRID) [PMID 17643375]; CDKN1A (BioGRID) [PMID 35831314]; CDKN2AIP (IntAct/BioGRID) [PMID 26496610].
HSPD1 interacts with CEP135 (IntAct) [PMID 35709258]; CEP164 (IntAct/BioGRID) [PMID 30021884]; CEP170P1 (IntAct/BioGRID) [PMID 26496610]; CEP63 (IntAct) [PMID 35709258]; CEP70 (IntAct/BioGRID) [PMID 25416956, 26871637]; CFAP68 (BioGRID) [PMID 33961781]; CFTR (IntAct/BioGRID) [PMID 17110338, 26618866, 29924966, 35156780, 36012204]; CHAT (IntAct) [PMID 32814053]; CHD3 (BioGRID) [PMID 28977666]; CHD4 (BioGRID) [PMID 28977666]; CHERP (BioGRID/HPRD) [PMID 12234937, 35831314]; CHMP4B (BioGRID) [PMID 31586073]; CIMAP1C (BioGRID) [PMID 33961781]; CIT (BioGRID) [PMID 31586073]; CKMT1A (IntAct) [PMID 17174955]; CKMT1B (IntAct) [PMID 17174955]; CLEC7A (BioGRID) [PMID 21988832]; CLPP (IntAct/BioGRID) [PMID 29568061]; CLPX (IntAct/BioGRID) [PMID 29568061]; CLU (BioGRID) [PMID 22012253]; CMAS (IntAct/BioGRID) [PMID 30021884]; CMTR2 (IntAct/BioGRID) [PMID 30021884]; CMYA5 (IntAct) [PMID 19343720]; CNDP2 (BioGRID) [PMID 35831314]; CNTRL (IntAct/BioGRID) [PMID 30021884].
HSPD1 interacts with COLEC10 (HPRD) [PMID 16236267]; COLGALT1 (BioGRID) [PMID 22939629]; COP1 (BioGRID) [PMID 37689310]; COPS5 (IntAct/BioGRID) [PMID 21145461]; COQ4 (BioGRID) [PMID 33961781]; COQ5 (BioGRID) [PMID 33961781]; COX4I1 (IntAct/BioGRID) [PMID 21274005, 29568061]; COX5B (IntAct/BioGRID) [PMID 29568061]; CPT1A (BioGRID) [PMID 33961781]; CRY1 (IntAct) [PMID 23133559]; CRY2 (BioGRID) [PMID 25756610]; CS (IntAct/BioGRID) [PMID 29568061, 34079125]; CSAG2 (IntAct) [PMID 32761762]; CSAG3 (IntAct) [PMID 32761762]; CSF1R (IntAct) [PMID 31585087]; CSNK1A1 (BioGRID) [PMID 27684187]; CSNK2A1 (BioGRID) [PMID 35271311]; CSNK2A2 (BioGRID) [PMID 35271311]; CTCF (BioGRID) [PMID 30459231]; CTNNA1 (HPRD) [PMID 16212417]; CTNNB1 (BioGRID/HPRD) [PMID 16212417, 27684187]; CTSG (IntAct) [PMID 17174955]; CTSH (IntAct/BioGRID) [PMID 28514442]; CTTN (IntAct) [PMID 28877994]; CUL1 (BioGRID) [PMID 12684064].
HSPD1 interacts with CUL2 (IntAct/BioGRID) [PMID 21145461]; CUL3 (IntAct/BioGRID) [PMID 12684064, 21145461, 35563538]; CUL4A (IntAct/BioGRID) [PMID 21145461]; CUL4B (BioGRID) [PMID 28225217]; CUL7 (BioGRID) [PMID 24711643]; CYLD (BioGRID) [PMID 27591049]; CYP11A1 (IntAct) [PMID 17174955]; CYP19A1 (IntAct) [PMID 17174955]; CYP21A2 (IntAct/BioGRID) [PMID 30021884]; CYSRT1 (IntAct/BioGRID) [PMID 32296183]; D2HGDH (BioGRID) [PMID 33961781]; DAP3 (IntAct/BioGRID) [PMID 29568061]; DARS2 (IntAct/BioGRID) [PMID 28514442, 29568061, 30021884, 33961781]; DAZL (BioGRID) [PMID 33961781]; DBF4 (IntAct) [PMID 32814053]; DCAF4 (IntAct/BioGRID) [PMID 28514442, 33961781]; DCAF4L1 (BioGRID) [PMID 33961781]; DCAF4L2 (BioGRID) [PMID 27158335]; DCAF5 (IntAct/BioGRID) [PMID 26186194, 28514442, 33961781]; DCLRE1B (IntAct/BioGRID) [PMID 19411856, 26496610]; DDB2 (IntAct/BioGRID) [PMID 26496610]; DDI2 (BioGRID) [PMID 27114451]; DDOST (IntAct) [PMID 17174955]; DDRGK1 (BioGRID) [PMID 32807901]; DDX17 (BioGRID) [PMID 22939629].
HSPD1 interacts with DDX28 (IntAct) [PMID 28892042]; DDX39B (BioGRID) [PMID 22863883, 35973989]; DDX3X (IntAct) [PMID 15047060]; DDX46 (BioGRID) [PMID 35831314]; DDX5 (IntAct) [PMID 15047060]; DHFR (BioGRID/HPRD) [PMID 8559246, 8976559]; DHRS2 (IntAct) [PMID 15047060]; DHTKD1 (IntAct/BioGRID) [PMID 29568061]; DHX15 (BioGRID/HPRD) [PMID 12234937, 35831314]; DIABLO (IntAct) [PMID 20627101, 21274005]; DICER1 (IntAct) [PMID 21858095]; DKK3 (IntAct/BioGRID) [PMID 28514442]; DLAT (IntAct/BioGRID) [PMID 28892042, 29568061]; DLD (IntAct) [PMID 28892042]; DLG4 (IntAct/BioGRID) [PMID 30021884]; DLST (IntAct/BioGRID) [PMID 17174955, 28892042, 29568061]; DNAJA3 (IntAct/BioGRID) [PMID 29568061]; DNAJB11 (BioGRID) [PMID 35831314]; DNAJC7 (BioGRID) [PMID 35831314]; DNAJC8 (BioGRID/HPRD) [PMID 12234937, 35831314]; DNM1L (IntAct) [PMID 21274005]; DOCK4 (IntAct/BioGRID) [PMID 30021884]; DTNA (BioGRID) [PMID 20111909]; DUSP12 (BioGRID) [PMID 28675297]; DUSP13A (BioGRID) [PMID 28675297].
HSPD1 interacts with DUSP13B (BioGRID) [PMID 28675297]; DUSP19 (BioGRID) [PMID 28675297]; DUSP3 (IntAct) [PMID 31585087]; DUSP4 (BioGRID) [PMID 28675297]; DUT (IntAct/BioGRID) [PMID 29568061]; DUX4 (IntAct/BioGRID) [PMID 26816005]; DVL2 (BioGRID) [PMID 34299191]; DYRK2 (IntAct) [PMID 32707033]; ECHS1 (IntAct/BioGRID) [PMID 29568061]; ECI1 (IntAct/BioGRID) [PMID 29568061]; ECI2 (IntAct/BioGRID) [PMID 29568061]; ECT2 (BioGRID) [PMID 31586073]; EDEM3 (BioGRID) [PMID 28366632]; EED (BioGRID) [PMID 24457600]; EEF1A1 (BioGRID) [PMID 35831314]; EEF1AKMT3 (BioGRID) [PMID 23349634]; EEF1B2 (IntAct/BioGRID) [PMID 15047060, 22939629]; EEF2 (BioGRID) [PMID 22939629, 35831314]; EFTUD2 (BioGRID) [PMID 28515276]; EGFL8 (IntAct) [PMID 32814053]; EGFR (IntAct) [PMID 15657067, 31585087]; EGLN3 (BioGRID) [PMID 26972000]; EIF3B (IntAct) [PMID 15047060]; EIF3C (IntAct) [PMID 15047060]; EIF3D (IntAct) [PMID 15047060].
HSPD1 interacts with EIF3E (IntAct) [PMID 15047060]; EIF3I (IntAct) [PMID 15047060]; EIF3K (IntAct) [PMID 15047060]; EIF3M (IntAct) [PMID 15047060]; EIF4A2 (IntAct) [PMID 15047060]; EIF4B (BioGRID) [PMID 35831314]; EIF4E (BioGRID) [PMID 22863883]; EIF5A (BioGRID) [PMID 22863883]; ELAC2 (IntAct/BioGRID) [PMID 29568061]; ELAVL1 (BioGRID) [PMID 35831314]; ELN (IntAct/BioGRID) [PMID 30021884]; ENO1 (IntAct) [PMID 15047060]; ENTPD5 (IntAct/BioGRID) [PMID 30021884]; EPRS1 (BioGRID) [PMID 35831314]; ERAL1 (IntAct/BioGRID) [PMID 28892042, 29568061]; ERBB2 (IntAct/BioGRID) [PMID 31980649]; ERBB3 (IntAct) [PMID 21725367, 31585087]; ERCC4 (IntAct/BioGRID) [PMID 30021884]; ERCC8 (BioGRID) [PMID 29531219]; ERG (BioGRID) [PMID 24591637]; ERN2 (IntAct/BioGRID) [PMID 32707033]; ESR1 (IntAct/BioGRID) [PMID 21182205, 26389696]; ESR2 (IntAct/BioGRID) [PMID 21951318]; ESRP1 (IntAct) [PMID 32814053]; ESRRB (BioGRID) [PMID 24189400].
HSPD1 interacts with ETFA (IntAct/BioGRID) [PMID 29568061]; ETFB (IntAct/BioGRID/HPRD) [PMID 18319262, 29568061]; ETFBKMT (IntAct/BioGRID) [PMID 23349634, 26186194, 28514442, 33961781]; EXD2 (BioGRID) [PMID 32877691]; EYA2 (BioGRID) [PMID 28675297]; EYA3 (IntAct) [PMID 32814053]; EZH2 (BioGRID) [PMID 36517590]; FADD (IntAct/BioGRID) [PMID 30021884]; FAF1 (BioGRID) [PMID 28443643]; FAHD1 (BioGRID) [PMID 33961781]; FAHD2B (IntAct/BioGRID) [PMID 28514442, 33961781]; FAM107A (BioGRID) [PMID 28604741]; FAM20C (BioGRID) [PMID 32149426]; FANCD2 (BioGRID) [PMID 31180492]; FARSB (IntAct) [PMID 15047060]; FASTKD2 (IntAct/BioGRID) [PMID 28892042, 32877691]; FASTKD3 (IntAct/BioGRID) [PMID 20869947, 32877691]; FASTKD5 (BioGRID) [PMID 32877691]; FBP1 (BioGRID) [PMID 32041737]; FBXL2 (IntAct/BioGRID) [PMID 30021884]; FBXL6 (BioGRID) [PMID 31181401]; FBXO15 (IntAct/BioGRID) [PMID 28514442]; FBXO17 (IntAct/BioGRID) [PMID 26186194, 28514442, 33961781]; FBXO6 (BioGRID) [PMID 22268729]; FBXO7 (IntAct/BioGRID) [PMID 26496610, 27503909].
HSPD1 interacts with FDXR (HPRD) [PMID 18319262]; FECH (IntAct/BioGRID) [PMID 28514442, 29568061, 33961781]; FGD5 (BioGRID) [PMID 33762435]; FGFR1 (IntAct/BioGRID) [PMID 30021884]; FGFR3 (IntAct) [PMID 32814053]; FGG (IntAct/BioGRID) [PMID 30021884]; FHIP2B (IntAct) [PMID 34882091]; FHIT (HPRD) [PMID 18319262, 19004824]; FLAD1 (IntAct/BioGRID) [PMID 29568061]; FLCN (IntAct/BioGRID) [PMID 30021884]; FLOT1 (IntAct) [PMID 24983503]; FLOT2 (IntAct) [PMID 24983503]; FN1 (BioGRID) [PMID 19738201]; FNDC3A (BioGRID) [PMID 32963011]; FOLR1 (BioGRID) [PMID 34185411]; FOXD4L6 (BioGRID) [PMID 33961781]; FOXRED1 (IntAct/BioGRID) [PMID 25678554, 28514442, 33961781]; FTL (BioGRID) [PMID 22939629]; FUS (BioGRID) [PMID 25192599]; G3BP1 (BioGRID) [PMID 26777405]; GAB1 (IntAct) [PMID 31585087]; GAB2 (IntAct/BioGRID) [PMID 31585087, 31980649]; GABARAP (IntAct) [PMID 20562859]; GABARAPL1 (IntAct) [PMID 20562859]; GABARAPL2 (IntAct) [PMID 20562859].
HSPD1 interacts with GABRA1 (BioGRID) [PMID 36030824]; GALNS (BioGRID) [PMID 33961781]; GAN (BioGRID) [PMID 26460568]; GAPDH (IntAct/BioGRID) [PMID 15047060, 17174955, 22939629, 35831314]; GART (BioGRID) [PMID 35831314]; GATA1 (IntAct/BioGRID) [PMID 35140242]; GATA2 (IntAct/BioGRID) [PMID 35140242]; GATA3 (IntAct/BioGRID) [PMID 35140242]; GATA4 (BioGRID) [PMID 35182466]; GATB (IntAct/BioGRID) [PMID 29568061]; GATC (IntAct/BioGRID) [PMID 29568061]; GATD3 (BioGRID) [PMID 32877691]; GBA1 (IntAct/BioGRID) [PMID 17174955, 26496610]; GCAT (BioGRID) [PMID 33961781]; GDA (BioGRID) [PMID 22863883]; GFM1 (IntAct/BioGRID) [PMID 28514442, 29568061, 33961781]; GID8 (BioGRID) [PMID 22939629]; GLB1 (IntAct) [PMID 17174955]; GLB1L3 (IntAct/BioGRID) [PMID 28514442, 33961781]; GLDC (BioGRID) [PMID 34244482]; GLI3 (IntAct/BioGRID) [PMID 35140242]; GLOD4 (BioGRID) [PMID 26344197]; GLRX5 (IntAct/BioGRID) [PMID 29568061]; GLS (IntAct/BioGRID) [PMID 29568061]; GLUD1 (IntAct/BioGRID) [PMID 29568061].
HSPD1 interacts with GLUL (DIP) [PMID 7961947]; GLYATL1 (BioGRID) [PMID 33961781]; GMPPB (BioGRID) [PMID 26344197]; GNAI2 (IntAct) [PMID 15047060]; GNB1 (IntAct/BioGRID) [PMID 26496610, 35831314]; GNB2 (BioGRID) [PMID 37689310]; GNS (BioGRID) [PMID 33961781]; GORASP1 (IntAct/BioGRID) [PMID 28514442, 33961781]; GP5 (BioGRID) [PMID 33961781]; GRB2 (IntAct/BioGRID) [PMID 12577067, 19380743]; GRHL1 (IntAct) [PMID 35013237]; GRIN2C (IntAct) [PMID 32814053]; GRSF1 (IntAct/BioGRID) [PMID 29395067, 29568061]; GSK3B (BioGRID) [PMID 30711629]; GSR (BioGRID) [PMID 22863883]; GSTK1 (IntAct/BioGRID) [PMID 28514442, 33961781]; GTPBP8 (IntAct/BioGRID) [PMID 28514442, 33961781]; GUSB (IntAct) [PMID 17174955]; H2BC10 (IntAct) [PMID 15047060]; H2BC21 (BioGRID/HPRD) [PMID 9724719]; H2BC4 (IntAct) [PMID 15047060]; H2BC6 (IntAct) [PMID 15047060]; H2BC7 (IntAct) [PMID 15047060]; H2BC8 (IntAct) [PMID 15047060]; H3C1 (BioGRID) [PMID 26527279].
HSPD1 interacts with H3C10 (BioGRID) [PMID 26527279]; H3C11 (BioGRID) [PMID 26527279]; H3C12 (BioGRID) [PMID 26527279]; H3C2 (BioGRID) [PMID 26527279]; H3C3 (BioGRID) [PMID 26527279]; H3C4 (BioGRID) [PMID 26527279]; H3C6 (BioGRID) [PMID 26527279]; H3C7 (BioGRID) [PMID 26527279]; H3C8 (BioGRID) [PMID 26527279]; H4C1 (BioGRID) [PMID 30804502]; H4C11 (BioGRID) [PMID 30804502]; H4C12 (BioGRID) [PMID 30804502]; H4C13 (BioGRID) [PMID 30804502]; H4C14 (BioGRID) [PMID 30804502]; H4C15 (BioGRID) [PMID 30804502]; H4C16 (BioGRID) [PMID 30804502]; H4C2 (BioGRID) [PMID 30804502]; H4C3 (BioGRID) [PMID 30804502]; H4C4 (BioGRID) [PMID 30804502]; H4C5 (BioGRID) [PMID 30804502]; H4C6 (BioGRID) [PMID 30804502]; H4C8 (BioGRID) [PMID 30804502]; H4C9 (BioGRID) [PMID 30804502]; HADH (IntAct/BioGRID) [PMID 29568061]; HADHA (IntAct/BioGRID) [PMID 28892042, 29568061].
HSPD1 interacts with HADHB (IntAct/BioGRID) [PMID 29568061]; HAGH (IntAct/BioGRID) [PMID 29568061]; HARS2 (IntAct/BioGRID) [PMID 28514442, 29568061, 33961781]; HBS1L (HPRD) [PMID 12234937]; HDAC1 (IntAct/BioGRID) [PMID 11777905, 26496610]; HDAC2 (BioGRID) [PMID 30737378, 35271311]; HDAC4 (BioGRID) [PMID 27684187]; HDAC5 (BioGRID) [PMID 21081666]; HDAC6 (BioGRID) [PMID 26643866, 35676659]; HDHD5 (IntAct/BioGRID) [PMID 28514442, 29568061, 33961781]; HECTD1 (BioGRID) [PMID 33711283]; HEXIM1 (BioGRID) [PMID 22939629, 29845934]; HIBCH (IntAct/BioGRID) [PMID 29568061]; HINT2 (IntAct/BioGRID) [PMID 29568061, 32877691]; HMG20A (IntAct/BioGRID) [PMID 26496610]; HMG20B (BioGRID) [PMID 35831314]; HNRNPA1 (IntAct/BioGRID) [PMID 15047060, 25324306]; HNRNPA2B1 (IntAct/BioGRID) [PMID 15047060, 22939629, 35831314]; HNRNPAB (BioGRID) [PMID 35831314]; HNRNPD (IntAct) [PMID 15047060]; HNRNPH1 (IntAct/BioGRID) [PMID 15047060, 17643375, 35831314]; HNRNPL (BioGRID) [PMID 35831314]; HRAS (IntAct) [PMID 32814053]; HSCB (BioGRID) [PMID 33957083]; HSD17B10 (IntAct/BioGRID) [PMID 29568061].
HSPD1 interacts with HSD17B4 (BioGRID) [PMID 31536960]; HSDL2 (IntAct/BioGRID) [PMID 29568061]; HSP90AA1 (IntAct/DIP/HPRD) [PMID 8776728, 15047060, 16212417]; HSP90AB1 (IntAct/BioGRID) [PMID 15047060, 22939629, 26344197, 35831314]; HSPA1A (DIP/BioGRID/HPRD) [PMID 8776728, 16212417, 22939629, 35831314]; HSPA1B (DIP/BioGRID/HPRD) [PMID 8776728, 16212417, 22939629, 35831314]; HSPA4 (BioGRID) [PMID 26344197]; HSPA5 (IntAct/BioGRID/HPRD) [PMID 16212417, 17174955, 18064632, 22939629, 28892042, 36042349]; HSPA6 (BioGRID) [PMID 35831314]; HSPA7 (BioGRID) [PMID 22939629, 35831314]; HSPA8 (IntAct/BioGRID) [PMID 15047060, 22939629, 25864199, 27684187, 35831314]; HSPA9 (IntAct/BioGRID/HPRD) [PMID 16212417, 22939629, 24983503, 28892042, 30021884, 30107089 and 1 more]; HSPB1 (BioGRID) [PMID 35831314]; HSPE1 (IntAct/BioGRID/HPRD) [PMID 10205158, 11050098, 12387818, 14717702, 18319262, 22939629 and 2 more]; HTT (IntAct) [PMID 17500595]; HUWE1 (BioGRID) [PMID 25147182]; IARS2 (IntAct/BioGRID) [PMID 29568061]; IBA57 (IntAct/BioGRID) [PMID 28514442, 29568061, 33961781]; IDH3B (IntAct/BioGRID) [PMID 29568061]; IDH3G (IntAct/BioGRID) [PMID 28514442, 33961781]; IFI16 (BioGRID) [PMID 31665637]; IFITM3 (HPRD) [PMID 12234937]; IFNAR1 (BioGRID) [PMID 24075985]; IFT88 (IntAct) [PMID 27173435]; IGF1R (IntAct) [PMID 31585087].
HSPD1 interacts with IGFN1 (BioGRID) [PMID 33961781]; IGSF10 (IntAct/BioGRID) [PMID 30021884]; IKBKG (IntAct) [PMID 14743216]; IKZF1 (BioGRID) [PMID 35583604]; IKZF3 (BioGRID) [PMID 35583604]; IL25 (BioGRID) [PMID 33961781]; ILF3 (BioGRID) [PMID 35831314]; IMMP1L (IntAct/BioGRID) [PMID 31617661]; IMMP2L (IntAct/BioGRID) [PMID 31617661]; INCA1 (IntAct) [PMID 32814053]; INO80B (IntAct/BioGRID) [PMID 30021884]; INPP5K (BioGRID) [PMID 35271311]; INSIG1 (BioGRID) [PMID 32322062]; INSIG2 (BioGRID) [PMID 32322062]; IRS1 (BioGRID) [PMID 25667086]; ISG15 (BioGRID) [PMID 16009940]; ITFG1 (BioGRID) [PMID 25437307]; ITGA1 (BioGRID) [PMID 12887919]; ITGA3 (HPRD) [PMID 11888933]; ITGA4 (BioGRID) [PMID 22623428]; ITGB1 (BioGRID/HPRD) [PMID 11888933, 22939629]; ITLN1 (BioGRID) [PMID 33961781]; ITLN2 (BioGRID) [PMID 33961781]; JUN (IntAct) [PMID 25609649, 32814053]; KAT6A (BioGRID) [PMID 33995658, 36180891].
HSPD1 interacts with KCTD9 (BioGRID) [PMID 36055981]; KDR (IntAct/BioGRID) [PMID 30021884]; KGD4 (IntAct/BioGRID) [PMID 29568061]; KIF14 (BioGRID) [PMID 31586073]; KIF20A (BioGRID) [PMID 31586073]; KIF23 (BioGRID) [PMID 31586073]; KIT (IntAct) [PMID 31585087]; KLHL33 (IntAct/BioGRID) [PMID 28514442, 33961781]; KPNB1 (IntAct) [PMID 15047060]; KRAS (BioGRID) [PMID 27684187]; KRT1 (HPRD) [PMID 16212417]; KRT17 (BioGRID) [PMID 29859926]; KRT18 (HPRD) [PMID 16212417]; KRT31 (IntAct/BioGRID) [PMID 25416956]; KRT34 (IntAct/BioGRID) [PMID 32296183]; KRT40 (IntAct/BioGRID) [PMID 25416956]; KRT8 (HPRD) [PMID 16212417]; KRT9 (HPRD) [PMID 16212417]; KRTAP10-3 (BioGRID) [PMID 25416956]; KRTAP10-8 (IntAct/BioGRID) [PMID 25416956]; KRTAP5-9 (IntAct/BioGRID) [PMID 25416956]; L1TD1 (IntAct) [PMID 25702638]; LAMB1 (BioGRID) [PMID 22939629]; LAMB3 (IntAct/BioGRID) [PMID 26496610]; LARP7 (BioGRID) [PMID 29845934].
HSPD1 interacts with LARS1 (BioGRID) [PMID 27684187, 35831314]; LARS2 (IntAct/BioGRID) [PMID 29568061]; LASP1 (IntAct) [PMID 32814053]; LCK (IntAct/BioGRID) [PMID 15047060, 30021884]; LETM1 (IntAct/BioGRID) [PMID 29568061]; LGALS3BP (BioGRID) [PMID 23443559]; LGALS9 (BioGRID) [PMID 31995728]; LGR4 (BioGRID) [PMID 24639526]; LIAT1 (IntAct) [PMID 32814053]; LINC01554 (BioGRID) [PMID 30809309]; LMNA (BioGRID/HPRD) [PMID 16212417, 35271311]; LONP1 (IntAct/BioGRID) [PMID 29568061]; LOXL2 (BioGRID) [PMID 31409639]; LRPPRC (IntAct/BioGRID) [PMID 15047060, 28892042, 29568061]; LRRC28 (IntAct/BioGRID) [PMID 26186194, 28514442, 33961781]; LRRC9 (IntAct/BioGRID) [PMID 30021884]; LRRK2 (BioGRID) [PMID 17584768]; LYPLAL1 (IntAct/BioGRID) [PMID 29568061]; LYRM4 (IntAct/BioGRID) [PMID 29568061, 35831314]; LYRM7 (IntAct/BioGRID) [PMID 29568061]; LZTS2 (IntAct/BioGRID) [PMID 21516116, 25416956, 25910212]; MAD2L2 (BioGRID) [PMID 30154076]; MAGEA3 (BioGRID) [PMID 31267705]; MALSU1 (IntAct) [PMID 28892042]; MAOA (IntAct) [PMID 17174955].
HSPD1 interacts with MAP1B (BioGRID) [PMID 35777956]; MAP1LC3B (IntAct) [PMID 20562859]; MAP2K3 (BioGRID) [PMID 27684187]; MAPK14 (BioGRID) [PMID 22863883]; MAPK6 (IntAct/BioGRID) [PMID 20936779]; MAPKAPK5 (IntAct/BioGRID) [PMID 30021884]; MAPT (IntAct) [PMID 26269332, 35063084]; MARS2 (IntAct/BioGRID) [PMID 28514442, 33961781]; MCAT (IntAct) [PMID 28892042]; MCCC2 (BioGRID) [PMID 22939629]; MCL1 (IntAct) [PMID 20627101]; MCM2 (BioGRID) [PMID 25963833]; MCPH1 (BioGRID) [PMID 29150431]; MCUR1 (BioGRID) [PMID 32877691]; MDH2 (IntAct/BioGRID/HPRD) [PMID 18319262, 29568061, 32877691]; ME2 (IntAct/BioGRID) [PMID 29568061]; MED12L (IntAct/BioGRID) [PMID 30021884]; MED19 (IntAct) [PMID 15175163]; MED9 (IntAct) [PMID 15175163]; MEPCE (BioGRID) [PMID 29845934]; METTL14 (IntAct/BioGRID) [PMID 29507755]; METTL17 (IntAct/BioGRID) [PMID 28514442, 32877691, 33961781]; METTL3 (IntAct/BioGRID) [PMID 29507755]; METTL8 (IntAct/BioGRID) [PMID 28514442]; MFHAS1 (IntAct) [PMID 24286120].
HSPD1 interacts with MGAT4C (IntAct/BioGRID) [PMID 30021884]; MGME1 (IntAct/BioGRID) [PMID 29568061]; MIEF1 (IntAct) [PMID 28892042]; MMAB (IntAct/BioGRID) [PMID 29568061]; MME (IntAct) [PMID 15047060]; MOV10 (BioGRID) [PMID 22658674]; MPG (IntAct/BioGRID) [PMID 30021884]; MPO (IntAct) [PMID 17174955]; MPST (DIP) [PMID 7961947]; MRC2 (IntAct/BioGRID) [PMID 30021884]; MRM2 (IntAct/BioGRID) [PMID 28514442, 33961781]; MRM3 (IntAct/BioGRID) [PMID 28892042, 29568061]; MRPL1 (IntAct/BioGRID) [PMID 29568061]; MRPL10 (IntAct/BioGRID) [PMID 29568061]; MRPL12 (IntAct/BioGRID) [PMID 29568061]; MRPL13 (IntAct/BioGRID) [PMID 29568061]; MRPL14 (IntAct/BioGRID) [PMID 29568061]; MRPL16 (IntAct/BioGRID) [PMID 28514442, 33961781]; MRPL19 (IntAct/BioGRID) [PMID 29568061]; MRPL20 (IntAct/BioGRID) [PMID 29568061]; MRPL21 (IntAct/BioGRID) [PMID 29568061]; MRPL24 (IntAct/BioGRID) [PMID 29568061]; MRPL27 (IntAct/BioGRID) [PMID 29568061]; MRPL3 (IntAct/BioGRID) [PMID 29568061]; MRPL37 (IntAct/BioGRID) [PMID 26186194, 28514442, 29568061, 33961781].